TG(22:0/22:5(4Z,7Z,10Z,13Z,16Z)/22:2(13Z,16Z))
Homo sapiens, Harmonizome dataset HMDB Metabolites of Enzymes

Link: http://www.hmdb.ca/metabolites/HMDB46821
Set type: metabolite
Association: protein-metabolite associations by manual literature curation
Measurement: association by literature curation

Genes (34):
- SLC27A1 (solute carrier family 27 member 1)
- CPT1B (carnitine palmitoyltransferase 1B)
- PNPLA3 (patatin like domain 3, 1-acylglycerol-3-phosphate O-acyltransferase)
- DGAT2 (diacylglycerol O-acyltransferase 2)
- LIPC (lipase C, hepatic type)
- APOA1 (apolipoprotein A1)
- PNLIPRP1 (pancreatic lipase related protein 1)
- CPT1A (carnitine palmitoyltransferase 1A)
- MTTP (microsomal triglyceride transfer protein)
- CETP (cholesteryl ester transfer protein)
- MOGAT3 (monoacylglycerol O-acyltransferase 3)
- CPT2 (carnitine palmitoyltransferase 2)
- DGAT1 (diacylglycerol O-acyltransferase 1)
- APOB (apolipoprotein B)
- APOC3 (apolipoprotein C3)
- MGLL (monoglyceride lipase)
- APOA4 (apolipoprotein A4)
- APOA5 (apolipoprotein A5)
- CD36 (CD36 molecule (CD36 blood group))
- LIPF (lipase F, gastric type)
- P4HB (prolyl 4-hydroxylase subunit beta)
- MOGAT1 (monoacylglycerol O-acyltransferase 1)
- LIPG (lipase G, endothelial type)
- CEL (carboxyl ester lipase)
- LIPE (lipase E, hormone sensitive type)
- PLB1 (phospholipase B1)
- CES1 (carboxylesterase 1)
- LPL (lipoprotein lipase)
- APOE (apolipoprotein E)
- PNPLA4 (patatin like domain 4, phospholipase and triacylglycerol lipase)
- LIPA (lipase A, lysosomal acid type)
- PNLIP (pancreatic lipase)
- PNLIPRP2 (pancreatic lipase related protein 2 (gene/pseudogene))
- MOGAT2 (monoacylglycerol O-acyltransferase 2)
